Disease: Leukodystrophy
Species: Homo sapiens
Database: DisGeNET, all sources
UMLS: C0023520
Class: Disease or Syndrome

Score 0.1 to 0.3 (112):
- CLCN2 (chloride voltage-gated channel 2)
- LMNB1 (lamin B1)
- POLR3A (RNA polymerase III subunit A)
- POLR3B (RNA polymerase III subunit B)
- GJC2 (gap junction protein gamma 2)
- CSF1R (colony stimulating factor 1 receptor)
- GALC (galactosylceramidase)
- TREX1 (three prime repair exonuclease 1)
- TUBB4A (tubulin beta 4A class IVa)
- POLR1C (RNA polymerase I and III subunit C)
- IBA57 (iron-sulfur cluster assembly factor IBA57)
- DAG1 (dystroglycan 1)
- DARS1 (aspartyl-tRNA synthetase 1)
- HSPD1 (heat shock protein family D (Hsp60) member 1)
- NDUFV1 (NADH:ubiquinone oxidoreductase core subunit V1)
- RARS1 (arginyl-tRNA synthetase 1)
- SDHA (succinate dehydrogenase complex flavoprotein subunit A)
- SLC16A2 (solute carrier family 16 member 2)
- SURF1 (SURF1 cytochrome c oxidase assembly factor)
- DEGS1 (delta 4-desaturase, sphingolipid 1)
- SCO2 (synthesis of cytochrome C oxidase 2)
- NKX6-2 (NK6 homeobox 2)
- ISCA2 (iron-sulfur cluster assembly 2)
- ACOX1 (acyl-CoA oxidase 1)
- ARSA (arylsulfatase A)
- COL4A1 (collagen type IV alpha 1 chain)
- EIF2B5 (eukaryotic translation initiation factor 2B subunit epsilon)
- AIMP1 (aminoacyl tRNA synthetase complex interacting multifunctional protein 1)
- PYCR2 (pyrroline-5-carboxylate reductase 2)
- TMEM106B (transmembrane protein 106B)
- ACER3 (alkaline ceramidase 3)
- ISCA1 (iron-sulfur cluster assembly 1)
- HYCC1 (hyccin PI4KA lipid kinase complex subunit 1)
- BOLA3 (bolA family member 3)
- ABAT (4-aminobutyrate aminotransferase)
- ADAR (adenosine deaminase RNA specific)
- ABCD1 (ATP binding cassette subfamily D member 1)
- COX15 (cytochrome c oxidase assembly factor COX15)
- ECHS1 (enoyl-CoA hydratase, short chain 1)
- EDNRB (endothelin receptor type B)
- EIF2B1 (eukaryotic translation initiation factor 2B subunit alpha)
- EPRS1 (glutamyl-prolyl-tRNA synthetase 1)
- SP110 (SP110 nuclear body protein)
- MT-ND1 (mitochondrially encoded NADH dehydrogenase 1)
- MT-ND2 (mitochondrially encoded NADH dehydrogenase 2)
- MT-ND3 (mitochondrially encoded NADH dehydrogenase 3)
- NDUFA1 (NADH:ubiquinone oxidoreductase subunit A1)
- NDUFA2 (NADH:ubiquinone oxidoreductase subunit A2)
- COXFA4 (cytochrome c oxidase associated subunit FA4)
- NDUFA6 (NADH:ubiquinone oxidoreductase subunit A6)
- NDUFA9 (NADH:ubiquinone oxidoreductase subunit A9)
- NDUFA10 (NADH:ubiquinone oxidoreductase subunit A10)
- NDUFB3 (NADH:ubiquinone oxidoreductase subunit B3)
- NDUFB8 (NADH:ubiquinone oxidoreductase subunit B8)
- NDUFB9 (NADH:ubiquinone oxidoreductase subunit B9)
- NDUFB10 (NADH:ubiquinone oxidoreductase subunit B10)
- NDUFS1 (NADH:ubiquinone oxidoreductase core subunit S1)
- NDUFS2 (NADH:ubiquinone oxidoreductase core subunit S2)
- NDUFS3 (NADH:ubiquinone oxidoreductase core subunit S3)
- NDUFS4 (NADH:ubiquinone oxidoreductase subunit S4)
- NDUFS6 (NADH:ubiquinone oxidoreductase subunit S6)
- NDUFS8 (NADH:ubiquinone oxidoreductase core subunit S8)
- NDUFV2 (NADH:ubiquinone oxidoreductase core subunit V2)
- PC (pyruvate carboxylase)
- PDHA1 (pyruvate dehydrogenase E1 subunit alpha 1)
- PEX1 (peroxisomal biogenesis factor 1)
- PLP1 (proteolipid protein 1)
- PSAP (prosaposin)
- TUFM (Tu translation elongation factor, mitochondrial)
- ALMS1 (ALMS1 centrosome and basal body associated protein)
- AIMP2 (aminoacyl tRNA synthetase complex interacting multifunctional protein 2)
- EIF2B4 (eukaryotic translation initiation factor 2B subunit delta)
- EIF2B2 (eukaryotic translation initiation factor 2B subunit beta)
- EIF2S2 (eukaryotic translation initiation factor 2 subunit beta)
- AIFM1 (apoptosis inducing factor mitochondria associated 1)
- PEX16 (peroxisomal biogenesis factor 16)
- RNASEH2A (ribonuclease H2 subunit A)
- NDUFAF3 (NADH:ubiquinone oxidoreductase complex assembly factor 3)
- SAMHD1 (SAM and HD domain containing deoxynucleoside triphosphate triphosphohydrolase 1)
- FBXL4 (F-box and leucine rich repeat protein 4)
- SLC17A5 (solute carrier family 17 member 5)
- NDUFAF4 (NADH:ubiquinone oxidoreductase complex assembly factor 4)
- NDUFA13 (NADH:ubiquinone oxidoreductase subunit A13)
- NDUFAF1 (NADH:ubiquinone oxidoreductase complex assembly factor 1)
- TACO1 (translational activator of cytochrome c oxidase I)
- GLRX5 (glutaredoxin 5)
- TIMMDC1 (translocase of inner mitochondrial membrane domain containing 1)
- HIKESHI (heat shock protein nuclear import factor hikeshi)
- LIPT1 (lipoyltransferase 1)
- RNF216 (ring finger protein 216)
- NDUFB11 (NADH:ubiquinone oxidoreductase subunit B11)
- FOXRED1 (FAD dependent oxidoreductase domain containing 1)
- TMEM126B (transmembrane protein 126B)
- NDUFA12 (NADH:ubiquinone oxidoreductase subunit A12)
- IFIH1 (interferon induced with helicase C domain 1)
- PLEKHG2 (pleckstrin homology and RhoGEF domain containing G2)
- NDUFAF5 (NADH:ubiquinone oxidoreductase complex assembly factor 5)
- RNASEH2B (ribonuclease H2 subunit B)
- CTC1 (CST telomere replication complex component 1)
- SPG11 (SPG11 vesicle trafficking associated, spatacsin)
- NUBPL (NUBP iron-sulfur cluster assembly factor, mitochondrial)
- SLC19A3 (solute carrier family 19 member 3)
- RNASEH2C (ribonuclease H2 subunit C)
- PNPT1 (polyribonucleotide nucleotidyltransferase 1)
- NDUFAF2 (NADH:ubiquinone oxidoreductase complex assembly factor 2)
- MTFMT (mitochondrial methionyl-tRNA formyltransferase)
- NDUFA11 (NADH:ubiquinone oxidoreductase subunit A11)
- NADK2 (NAD kinase 2, mitochondrial)
- NDUFAF6 (NADH:ubiquinone oxidoreductase complex assembly factor 6)
- NDUFS7 (NADH:ubiquinone oxidoreductase core subunit S7)
- SNORD118 (small nucleolar RNA, C/D box 118)
- PET100 (PET100 cytochrome c oxidase chaperone)

Score below 0.1, mostly text-mined (78):
- AARS2 (alanyl-tRNA synthetase 2, mitochondrial)
- GFAP (glial fibrillary acidic protein)
- FA2H (fatty acid 2-hydroxylase)
- ASPA (aspartoacylase)
- SDHB (succinate dehydrogenase complex iron sulfur subunit B)
- SOX10 (SRY-box transcription factor 10)
- ABCB6 (ATP binding cassette subfamily B member 6 (LAN blood group))
- MLC1 (modulator of VRAC current 1)
- LGALS14 (galectin 14)
- COX10 (cytochrome c oxidase assembly factor heme A:farnesyltransferase COX10)
- GBE1 (1,4-alpha-glucan branching enzyme 1)
- MOG (myelin oligodendrocyte glycoprotein)
- PTHLH (parathyroid hormone like hormone)
- RNASET2 (ribonuclease T2)
- ARHGEF2 (Rho/Rac guanine nucleotide exchange factor 2)
- PRDX5 (peroxiredoxin 5)
- SLC2A4RG (SLC2A4 regulator)
- PDXP (pyridoxal phosphatase)
- HEPACAM (hepatic and glial cell adhesion molecule)
- AQP4 (aquaporin 4)
- ATP5F1E (ATP synthase F1 subunit epsilon)
- CDSN (corneodesmosin)
- ERCC8 (ERCC excision repair 8, CSA ubiquitin ligase complex subunit)
- CPS1 (carbamoyl-phosphate synthase 1)
- CSF1 (colony stimulating factor 1)
- CSF2 (colony stimulating factor 2)
- CSH1 (chorionic somatomammotropin hormone 1)
- CSH2 (chorionic somatomammotropin hormone 2)
- SARDH (sarcosine dehydrogenase)
- ATN1 (atrophin 1)
- TYMP (thymidine phosphorylase)
- ERCC6 (ERCC excision repair 6, chromatin remodeling factor)
- GJA1 (gap junction protein alpha 1)
- GJB1 (gap junction protein beta 1)
- GPM6B (glycoprotein M6B)
- HSD17B4 (hydroxysteroid 17-beta dehydrogenase 4)
- HSPA9 (heat shock protein family A (Hsp70) member 9)
- ITGA2B (integrin subunit alpha 2b)
- KARS1 (lysyl-tRNA synthetase 1)
- KIF5A (kinesin family member 5A)
- MAG (myelin associated glycoprotein)
- MBP (myelin basic protein)
- MPV17 (mitochondrial inner membrane protein MPV17)
- NOTCH3 (notch receptor 3)
- PLA2G1B (phospholipase A2 group IB)
- RIEG2 (Rieger syndrome 2)
- SORD (sorbitol dehydrogenase)
- HSP90B2P (heat shock protein 90 beta family member 2, pseudogene)
- TYR (tyrosinase)
- VTN (vitronectin)
- WT1 (WT1 transcription factor)
- YWHAZ (tyrosine 3-monooxygenase/tryptophan 5-monooxygenase activation protein zeta)
- PLA2G6 (phospholipase A2 group VI)
- ATRN (attractin)
- GDF15 (growth differentiation factor 15)
- TMEM63A (transmembrane protein 63A)
- OLIG2 (oligodendrocyte transcription factor 2)
- SIGMAR1 (sigma receptor chaperone 1)
- SDS (serine dehydratase)
- POLR1A (RNA polymerase I subunit A)
- FGF21 (fibroblast growth factor 21)
- NFU1 (NFU1 iron-sulfur cluster scaffold)
- DCPS (decapping enzyme, scavenger)
- SLC27A6 (solute carrier family 27 member 6)
- RMND1 (required for meiotic nuclear division 1 homolog)
- DARS2 (aspartyl-tRNA synthetase 2, mitochondrial)
- SLURP1 (secreted LY6/PLAUR domain containing 1)
- SOX17 (SRY-box transcription factor 17)
- COA8 (cytochrome c oxidase assembly factor 8)
- LMNB2 (lamin B2)
- OLIG1 (oligodendrocyte transcription factor 1)
- ACOT12 (acyl-CoA thioesterase 12)
- PLB1 (phospholipase B1)
- TSEN54 (tRNA splicing endonuclease subunit 54)
- MIR19B1 (microRNA 19b-1)
- MIR219A1 (microRNA 219a-1)
- EIF2AK4 (eukaryotic translation initiation factor 2 alpha kinase 4)
- LINC01672 (long independently transcribed non-coding RNA 1672)
